TG(18:3(6Z,9Z,12Z)/15:0/20:3n6)
Homo sapiens, Harmonizome dataset HMDB Metabolites of Enzymes

Link: http://www.hmdb.ca/metabolites/HMDB52861
Set type: metabolite
Association: protein-metabolite associations by manual literature curation
Measurement: association by literature curation

Genes (34):
- APOE (apolipoprotein E)
- APOB (apolipoprotein B)
- MGLL (monoglyceride lipase)
- DGAT1 (diacylglycerol O-acyltransferase 1)
- PNPLA4 (patatin like domain 4, phospholipase and triacylglycerol lipase)
- LIPF (lipase F, gastric type)
- P4HB (prolyl 4-hydroxylase subunit beta)
- APOA4 (apolipoprotein A4)
- CEL (carboxyl ester lipase)
- CD36 (CD36 molecule (CD36 blood group))
- LIPE (lipase E, hormone sensitive type)
- PNLIP (pancreatic lipase)
- CES1 (carboxylesterase 1)
- APOA1 (apolipoprotein A1)
- APOC3 (apolipoprotein C3)
- PNLIPRP1 (pancreatic lipase related protein 1)
- LPL (lipoprotein lipase)
- MOGAT3 (monoacylglycerol O-acyltransferase 3)
- SLC27A1 (solute carrier family 27 member 1)
- DGAT2 (diacylglycerol O-acyltransferase 2)
- MOGAT1 (monoacylglycerol O-acyltransferase 1)
- MOGAT2 (monoacylglycerol O-acyltransferase 2)
- PNPLA3 (patatin like domain 3, 1-acylglycerol-3-phosphate O-acyltransferase)
- PNLIPRP2 (pancreatic lipase related protein 2 (gene/pseudogene))
- CPT1B (carnitine palmitoyltransferase 1B)
- CPT2 (carnitine palmitoyltransferase 2)
- CETP (cholesteryl ester transfer protein)
- LIPC (lipase C, hepatic type)
- MTTP (microsomal triglyceride transfer protein)
- LIPG (lipase G, endothelial type)
- PLB1 (phospholipase B1)
- LIPA (lipase A, lysosomal acid type)
- APOA5 (apolipoprotein A5)
- CPT1A (carnitine palmitoyltransferase 1A)
